Organism: Mus musculus
Source: Gene Ontology annotations
Aspect: biological process
Evidence codes: IDA direct assay; IEA electronic annotation; IGI genetic interaction; IMP mutant phenotype; ISO sequence orthology; ISS sequence or structural similarity

Genes annotated directly (8):
- Gnat2 (G protein subunit alpha transducin 2): acts upstream of or within, IMP PMID:24403163
- Kcnj10 (potassium inwardly-rectifying channel, subfamily J, member 10): involved in, ISO
- Slc17a6 (solute carrier family 17 (sodium-dependent inorganic phosphate cotransporter), member 6): involved in, ISS; ISO
- Slc17a7 (solute carrier family 17 (sodium-dependent inorganic phosphate cotransporter), member 7): acts upstream of or within, IMP (occurs in CNS neuron (sensu Vertebrata)) PMID:15118123; IDA PMID:15860731; IGI with Slc30a3 PMID:15860731
- Slc17a8 (solute carrier family 17 (sodium-dependent inorganic phosphate cotransporter), member 8): involved in, ISS; ISO; IEA
- Slc1a1 (solute carrier family 1 (neuronal/epithelial high affinity glutamate transporter, system Xag), member 1): involved in, IEA; ISO
- Slc1a3 (solute carrier family 1 (glial high affinity glutamate transporter), member 3): acts upstream of or within, IMP PMID:15390100 | involved in, IEA; ISO
- Vps54 (VPS54 GARP complex subunit): involved in, IMP PMID:20558160

Further genes annotated to more specific terms (27):
Abcc8, Arl6ip5, Cln8, Epm2a, Grik1, Grm1, Kcnj8, Nf1, Ntsr1, Pak1, Psen1, Slc1a2, Slc1a4, Slc1a5, Slc1a6, Slc1a7, Slc25a12, Slc25a13, Slc25a18, Slc25a22, Slc38a6, Slc3a1, Slc7a11, Slc7a13, Ttyh1,
Ttyh2, Ttyh3

GO term: L-glutamate import
The directed movement of L-glutamate, the L-enantiomer of the anion of 2-aminopentanedioic acid, into a cell or organelle.
Identifier: GO:0051938
Synonyms: L-glutamate uptake
Parent terms: is a dicarboxylic acid transport; is a acidic amino acid transport; is a L-amino acid transport
Child terms with annotated genes: L-glutamate transmembrane transport (29); glutamate secretion, neurotransmission (4)
